Organism: Schizosaccharomyces pombe
Source: PomBase single-locus phenotype annotations

Genes whose perturbation gives this phenotype (1):
- var1 (mitochondrial ribosomal small subunit Var1): urfa-anaR-6 (partial_amino_acid_deletion, Not assayed or wild type, Enzyme assay data) PMID:2065367

Phenotype: decreased mitochondrial electron transport, succinate to ubiquinone
A cellular process phenotype observed in the vegetative growth phase of the life cycle in which the occurrence of mitochondrial electron transport from succinate to ubiquinone is decreased.
Identifier: FYPO:0004020
Synonyms: decreased mitochondrial electron transport, succinate to ubiquinone, during vegetative growth; reduced mitochondrial electron transport, succinate to ubiquinone
Parent terms: is a cellular metabolism phenotype during vegetative growth
